Integrins in Cancer Cell Motility, Invasion and Survival
Homo sapiens, Enrichr library Elsevier Pathway Collection

Set type: genes taking part in a curated pathway
Resource: http://www.transgene.ru/disease-pathways/

Genes (75):
- ITGAV (integrin subunit alpha V)
- THBS1 (thrombospondin 1)
- MAPK1 (mitogen-activated protein kinase 1)
- CCND1 (cyclin D1)
- PIK3CA (phosphatidylinositol-4,5-bisphosphate 3-kinase catalytic subunit alpha)
- CDK2 (cyclin dependent kinase 2)
- RAF1 (Raf-1 proto-oncogene, serine/threonine kinase)
- SPP1 (secreted phosphoprotein 1)
- ILK (integrin linked kinase)
- MMP7 (matrix metallopeptidase 7)
- MAP2K1 (mitogen-activated protein kinase kinase 1)
- IRS2 (insulin receptor substrate 2)
- ERBB2 (erb-b2 receptor tyrosine kinase 2)
- AKT1 (AKT serine/threonine kinase 1)
- DMP1 (dentin matrix acidic phosphoprotein 1)
- VCAN (versican)
- RHOA (ras homolog family member A)
- PTK2 (protein tyrosine kinase 2)
- MYLK (myosin light chain kinase)
- BCL2 (BCL2 apoptosis regulator)
- PARVB (parvin beta)
- ITGA2 (integrin subunit alpha 2)
- PXN (paxillin)
- CCN3 (cellular communication network factor 3)
- TNC (tenascin C)
- BCAR1 (BCAR1 scaffold protein, Cas family member)
- MMP3 (matrix metallopeptidase 3)
- ITGA5 (integrin subunit alpha 5)
- CASP8 (caspase 8)
- MAP2K2 (mitogen-activated protein kinase kinase 2)
- GSK3B (glycogen synthase kinase 3 beta)
- MMP2 (matrix metallopeptidase 2)
- CCN1 (cellular communication network factor 1)
- TSPAN8 (tetraspanin 8)
- MAPK3 (mitogen-activated protein kinase 3)
- FOS (Fos proto-oncogene, AP-1 transcription factor subunit)
- MMP9 (matrix metallopeptidase 9)
- IBSP (integrin binding sialoprotein)
- ITGB3 (integrin subunit beta 3)
- PTGS2 (prostaglandin-endoperoxide synthase 2)
- CRK (CRK proto-oncogene, adaptor protein)
- EGFR (epidermal growth factor receptor)
- BAX (BCL2 associated X, apoptosis regulator)
- ITGA4 (integrin subunit alpha 4)
- CDC42 (cell division cycle 42)
- PARVA (parvin alpha)
- CASP9 (caspase 9)
- CD9 (CD9 molecule)
- SOS1 (SOS Ras/Rac guanine nucleotide exchange factor 1)
- TLN1 (talin 1)
- JUN (Jun proto-oncogene, AP-1 transcription factor subunit)
- PIK3R1 (phosphoinositide-3-kinase regulatory subunit 1)
- VCAM1 (vascular cell adhesion molecule 1)
- VCL (vinculin)
- SKP2 (S-phase kinase associated protein 2)
- CFLAR (CASP8 and FADD like apoptosis regulator)
- TGFB1 (transforming growth factor beta 1)
- SPARC (secreted protein acidic and cysteine rich)
- TGFBR2 (transforming growth factor beta receptor 2)
- RAC1 (Rac family small GTPase 1)
- CASP3 (caspase 3)
- MMP12 (matrix metallopeptidase 12)
- SRC (SRC proto-oncogene, non-receptor tyrosine kinase)
- BAD (BCL2 associated agonist of cell death)
- IRS1 (insulin receptor substrate 1)
- DOCK1 (dedicator of cytokinesis 1)
- ANGPTL4 (angiopoietin like 4)
- ITGB1 (integrin subunit beta 1)
- CD81 (CD81 molecule)
- BSG (basigin (Ok blood group))
- CDKN1B (cyclin dependent kinase inhibitor 1B)
- VTN (vitronectin)
- CD151 (CD151 molecule (Raph blood group))
- FN1 (fibronectin 1)
- GRB2 (growth factor receptor bound protein 2)
